Organism: Mus musculus
Source: CellMarker 2.0
Tissue: Inner nuclear layer of retina
Condition: normal

Marker genes (1):
- Pax6 (paired box 6): experiment (PMID 27679853)

Cell type: Amacrine cell, Inner nuclear layer of retina
Cell Ontology: CL:0000561
Papers: Soluble Adenylyl Cyclase Is Required for Retinal Ganglion Cell and Photoreceptor Differentiation. Investigative ophthalmology & visual science 2016 (PMID 27679853)
